Organism: Mus musculus
Source: miEAA, GO Annotations indirect mature

microRNAs (3):
- mmu-miR-1192
- mmu-miR-495-3p
- mmu-miR-491-5p

microRNA set: regulation of lipid catabolic process (GO:0050994)
